Organism: Homo sapiens
Source: miEAA, miRWalk GO mature

microRNAs (11):
hsa-let-7b-5p, hsa-miR-101-3p, hsa-miR-1229-3p, hsa-miR-124-3p, hsa-miR-128-3p, hsa-miR-1301-3p, hsa-miR-148b-3p, hsa-miR-192-5p, hsa-miR-26b-5p, hsa-miR-7-5p, hsa-miR-92a-3p

microRNA set: GO0006220 pyrimidine nucleotide metabolic process
